Organism: Homo sapiens
Source: miEAA, NPInter precursor

microRNAs (2):
hsa-mir-181c hsa-mir-181d

microRNA set: BRMS1L
